# A375

Organism: Homo sapiens
Source: Harmonizome dataset CCLE Cell Line Gene Expression Profiles
Set type: cell line
Association: gene-cell line associations by differential expression of gene across cell lines
Measurement: gene expression by microarray

High expression (288):
SLC25A31, SOX5, USE1, LYPLA2, HSD11B1L, NOL6, C19orf53, TRPV4, DDA1, FUZ, URM1, MOSMO, PRPF4, RRP12, BABAM1, PHC2, IL13RA2, MTAP, TMPRSS5, NFATC2, PRKAG1, CDC37, CSKMT, TFB2M, SYTL5,
MVB12A, H2AP, FARSA, TGFA, POLR2F, FIBP, AP2S1, CRIPT, MYG1, MRI1, AKT1S1, SLC26A2, AAAS, TMEM179B, TRMT112, PRKCSH, TLR4, MMP16, HARS1, MPDU1, MEOX2, HSPBP1, WWP2, ETV4, OAF,
SSUH2, TRUB2, ERCC1, ELOF1, MPG, PXYLP1, UBL7, LOC441601, EIF3I, S100A13, TSR1, IRF2BP1, TIMM29, SNRPB2, C1QBP, TPRKB, MAGEA4, G6PC3, TFB1M, UBE2M, WDR83OS, DDX49, SOX10, GLRX2, WDR45,
FDCSP, DHX30, NDUFAB1, MYBBP1A, PRSS33, NOC2L, NKX2-5, MRPL53, SNTB2, DMRT2, DPM2, HR, WNK4, PDLIM4, AP1M1, FTSJ3, PSMD6, FXR2, HAPLN1, LINC00326, TUFM, PSMC4, PACSIN3, SURF2, NCDN,
ELP5, ELK1, GTF2F1, PYGB, FAM32A, UQCC4, PLAA, INO80E, GPATCH4, TAC1, EXOSC4, GNE, SSBP1, LMNA, NT5C, EIF2B1, LOXL4, CCDC124, CADM4, REX1BD, IL24, TRIR, POLR2C, DCPS, ENTREP3,
MGC16025, PHF23, RPUSD3, ENKD1, ARHGEF1, PFN1, DPH6, ATG101, PRPF19, ART3, RARS1, EXOSC3, LRRC4B, ZNHIT2, CFL1, CATSPER1, TMEM121, NR4A1, TMEM115, SERPINA3, ARF3, GPR3, RXRG, OR51B4, TMX4,
IK, IFRD2, FHL5, ASB6, BAIAP2L2, PXN, RASSF8, DEPDC7, CD2BP2, SH3BP5L, ZNF513, HTR7, LZTS2, UBALD1, GPS2, TMEM223, RNF123, MAU2, SLC24A2, ZNF90, NR2F6, TFAP2B, SYDE1, PGAM5, PSMB4,
SSRP1, CSPG4, WWTR1, FOXD3, AMOTL1, SCO1, ADRM1, JOSD2, KLF9, TFAP2C, SF3B4, ZNF668, TSNAX, LRATD2, NAA11, SHROOM4, SUFU, GPR137, SNAI1, DNAH9, ABHD17C, ELP6, COQ4, DNAJC7, MED31,
MAGEA11, BAX, SH2B3, DRG2, MYL6B, GRWD1, NPPC, NOX4, SRPRA, FBXW9, SCAMP3, STRAP, SNX1, MAGEB18, ATP13A1, ZFP42, SPCS1, DHRS11, FOXR2, CHST1, SH3BGRL3, FGFRL1, APEX2, TOMM5, TCOF1,
GDF11, MICOS13, OTUD5, B3GAT3, PCBP4, NAB2, U2AF2, ANKRD54, ZNF324B, GNG2, TAFA2, CARM1, H1-9P, PHB2, GEMIN6, KLHL21, S100A1, PDHB, PPM1G, RAVER1, RUVBL2, EMG1, VPS25, INPP5F, PFDN2,
C11ORF48, HEATR1, PDPR, EIF5A, EWSAT1, CAPS, LINC00460, NCKAP5L, HLA-DRB6, NIP7, THOC5, CRTC2, YWHAE, JAGN1, JMJD4, PAGE5, SLC35A2, SH2D1B, SMUG1, SAAL1, SNRPB, ARHGDIA, MRPL24, METTL26, EXOSC6,
NHP2, PLIN2, LOC100506457, DHX38, DCAF16, HSD17B3, IRAK1, ING1, DUSP12, POLDIP2, SDHB, SLC35H1, IL37

Low expression (216):
GORASP2, SETX, CHRNA3, SPMIP6, LOC100130458, ECEL1, FBXO8, TLK1, CLCA1, WNT4, VPS8, DAPK2, OTX2-AS1, MROH9, TMCC1, TMEM121B, LGSN, LRBA, HTR3B, INSIG2, AKAP19, UBR3, IRX4, ZDHHC1, FUT4,
FAM163A, FGB, CLC, IP6K3, TNFSF15, EPG5, HCG4B, PIGZ, CLXN, SLC5A11, YWHAH-AS1, P2RX4, BPIFB6, UBQLNL, ACSBG1, PCF11, BPI, ZNF81, PHC3, PPFIA2, NPR3, PPIL6, FOXJ1, COX19, MAGEL2,
FOXP1-IT1, MMP7, RPE65, KLK12, STX11, RLN2, MUCL3, DLG1, XG, CD163, MLH3, LRRC66, ITIH2, ANO2, LOC388882, TUBA4A, PPIG, TMEM260, GARNL3, FASTKD1, RADIL, HTR2C, RIPOR3, OR2S2, LOC255654,
KSR2, SDHAF4, FOXP1, SIRT5, TMEM178A, SLC9A3-OT1, IFNK, PAX1, LOC100507477, CPLX2, CPEB3, KLK2, IL12RB2, ART4, FAM221B, CSMD2, MTLN, CLSTN3, CD2AP, STYX, TMEM95, AP3M1, TSPAN18, VWA3B, DSCAM,
ZSCAN31, ACKR1, GPATCH2L, GARIN2, ASCL1, PUDP, ACRBP, UFL1, LOC441179, ETV7, RIPPLY3, LOC100507557, KRABD2, ADAM33, SLC25A18, LOC100507140, GABBR2, CD99P1, DCAF17, NPNT, POLR1HASP, CD200R1, SLC35B3, TIGIT, SLC6A5,
SPINK6, OR2K2, MTRFR, GREM1, DEPDC5, LDAF1, STS, USP25, B3GNT9, KLHDC7B, OPA1, GRID1, C2CD2, MLIP, DCHS2, IL20RA, SIGLEC11, HGF, TPRG1, OR2F2, OR5L2, FER1L5, DOK5, SLC2A8, OR2L1P,
STX7, PRTN3, ZNF620, IL1RAPL2, ALOX12P2, PRR18, SCNN1G, VWA5B1, FCAR, CRNN, SPATA7, RIMS1, MYF6, FOXI1, PPM1A, ZKSCAN3, CLIC2, TRAV5, LOC100288123, CR2, ERICH4, SLC4A5, CHST8, POLN, HIC1,
HTR1E, TMEM41B, NDUFA10, TBCK, CNTNAP4, PTPRC, P2RY13, IGHV1-46, APLF, RBM11, PGRMC2, SPATC1, FAM169BP, LOC284837, FUT5, RUFY3, MYLK4, LCE3D, CFAP74, FBXL21P, RASGRP2, ZBTB7C, CD14, SPX, MSMO1,
TXLNB, AP5M1, GRM7, CCDC93, LOC100506258, MOBP, SCGB1A1, CHURC1, FRRS1L, SYTL3, MTTP, HBS1L, WDFY1, RGS6, C3orf36, CD2
